# pharyngeal epithelium

Organism: Danio rerio
Source: ZFIN single-gene phenotypes, by affected structure or process
Aspect: zebrafish anatomy

Epithelium lining the pharynx consisting largely of simple columnar epithelium with a short segment (1mm) of stratified squamous epithelium on the ventral side.

Genes whose perturbation gives this phenotype (4):
- ext2 (exostosin glycosyltransferase 2): (decreased thickness) ext2<to273b/to273b> ZDB-PUB-120125-20
- gata5 (GATA binding protein 5): (absent) gata5<tm236a/tm236a> ZDB-PUB-030312-8
- unm_m140: (degenerate) unm_m140<m140/m140> (AB) ZDB-PUB-970210-28
- vgll2a (vestigial-like family member 2a): (disorganized) WT + MO2-vgll2a ZDB-PUB-110713-55

Further genes annotated to more specific terms (4):
- apc (APC regulator of WNT signaling pathway)
- sp7 (Sp7 transcription factor)
- ssuh2rs1 (ssu-2 homolog, related sequence 1)
- vps4b (vacuolar protein sorting 4 homolog B)

Identifier: ZFA:0001174
Parent terms: is a anatomical entity; is a unilaminar epithelium; part of pharynx
Child terms with annotated genes: tooth placode (4)
